regulation of blood coagulation
Macaca mulatta, Gene Ontology annotations

Any process that modulates the frequency, rate or extent of blood coagulation.

Identifier: GO:0030193
Parent terms: is a regulation of response to external stimulus; is a regulation of coagulation; is a regulation of wound healing; is a regulation of hemostasis
Regulates: regulates blood coagulation
Child terms with annotated genes: positive regulation of blood coagulation (16); negative regulation of blood coagulation (34); regulation of fibrinolysis (8)
Aspect: biological process
Evidence codes: IEA electronic annotation

Genes annotated directly: involved in, IEA (6):
HRG, SERPINC1, F2R, F2RL1, FOXA2, EPHB2

Further genes annotated to more specific terms (44):
- ADAMTS18 (ADAM metallopeptidase with thrombospondin type 1 motif 18)
- ADTRP (androgen dependent TFPI regulating protein)
- ALOX12 (arachidonate 12-lipoxygenase, 12S type)
- ANO6 (anoctamin 6)
- APOE (apolipoprotein E)
- APOH (apolipoprotein H)
- C1QTNF1 (C1q and TNF related 1)
- CD36 (CD36 molecule)
- CD9 (CD9 molecule)
- CPB2 (carboxypeptidase B2)
- EMILIN2 (elastin microfibril interfacer 2)
- ENPP4 (ectonucleotide pyrophosphatase/phosphodiesterase 4)
- F11 (coagulation factor XI)
- F12 (coagulation factor XII)
- F2 (coagulation factor II, thrombin)
- F3 (coagulation factor III, tissue factor)
- FGA (fibrinogen alpha chain)
- FGB (fibrinogen beta chain)
- FGG (fibrinogen gamma chain)
- HPSE (heparanase)
- KLKB1 (kallikrein B1)
- KNG1 (kininogen 1)
- MPIG6B (megakaryocyte and platelet inhibitory receptor G6b)
- NFE2L2 (NFE2 like bZIP transcription factor 2)
- PDGFA (platelet derived growth factor subunit A)
- PDGFB (platelet derived growth factor subunit B)
- PDGFRA (platelet derived growth factor receptor alpha)
- PF4 (platelet factor 4)
- PLAU (plasminogen activator, urokinase)
- PLG (plasminogen)
- PRKCD (protein kinase C delta)
- PRKG1 (protein kinase cGMP-dependent 1)
- PROC (protein C, inactivator of coagulation factors Va and VIIIa)
- SERPINE1 (serpin family E member 1)
- SERPINE2 (serpin family E member 2)
- SERPINF2 (serpin family F member 2)
- SH2B3 (SH2B adaptor protein 3)
- ST3GAL4 (ST3 beta-galactoside alpha-2,3-sialyltransferase 4)
- TFPI (tissue factor pathway inhibitor)
- THBD (thrombomodulin)
- THBS1 (thrombospondin 1)
- TMX1 (thioredoxin related transmembrane protein 1)
- VTN (vitronectin)
- ZC3H13 (zinc finger CCCH-type containing 13)
